GO term: positive regulation of translation
Species: Pseudomonas aeruginosa PAO1
Database: Gene Ontology annotations
Description: Any process that activates or increases the frequency, rate or extent of the chemical reactions and pathways resulting in the formation of proteins by the translation of mRNA or circRNA.
Identifier: GO:0045727
Synonyms: positive regulation of protein anabolism; positive regulation of protein biosynthesis; positive regulation of protein biosynthetic process; positive regulation of protein formation; positive regulation of protein synthesis; up regulation of protein biosynthetic process
Parent terms: is a regulation of translation; is a positive regulation of gene expression; is a positive regulation of protein metabolic process
Regulates: positively regulates translation
Child terms with annotated genes: positive regulation of translational initiation (1)
Aspect: biological process
Evidence codes: IBA biological aspect of ancestor; IEA electronic annotation

Genes annotated directly (2):
- pmpR (transcriptional regulator PmpR): involved in, IBA
- lepA (elongation factor 4): involved in, IBA; IEA

Further genes annotated to more specific terms (1):
rsmA
